GNB1L
Homo sapiens, miEAA, miRTarBase mature

microRNAs (28):
hsa-miR-212-5p, hsa-miR-4316, hsa-miR-3926, hsa-miR-4435, hsa-miR-6749-5p, hsa-miR-4717-5p, hsa-miR-5587-3p, hsa-miR-4746-3p, hsa-miR-548s, hsa-miR-4768-5p, hsa-miR-4701-5p, hsa-miR-4739, hsa-miR-1294, hsa-miR-4756-5p, hsa-miR-1321, hsa-miR-4684-5p, hsa-miR-6833-3p, hsa-miR-4252, hsa-miR-5690, hsa-miR-3187-3p, hsa-miR-7108-5p, hsa-miR-4677-3p, hsa-miR-1250-5p, hsa-miR-3197, hsa-miR-6765-5p,
hsa-miR-6809-3p, hsa-miR-663b, hsa-miR-588
